Claustrum
Mus musculus, Enrichr library Allen Brain Atlas

Set type: genes expressed above or below the brain average in a brain structure
Resource: http://www.brain-map.org/

Up-regulated or higher (386):
Smpd1, Sdk1, Pyy, Lins1, Ide, Ankzf1, Akap6, Cldn17, Kcnk2, Abl1, Cacnb1, Fer, 4833439L19Rik, Fam120a, Sh3gl3, Ppp6c, Ablim2, Eipr1, Myrip, Ptgs1, Armc8, Tpd52, Aco1, Phax, Ino80,
Tle4, Dab2ip, Adam10, Penk, Add1, Cnpy4, Gprin3, Aacs, Lpcat3, Spire1, Pdia5, Oprk1, Gpr155, Gng2, Bak1, Acvrl1, Alkbh8, Mtpn, Thoc3, Rrm2, Rps6ka5, Igsf21, Cpa5, Gimap8, Bace1,
Pkdrej, Tmem247, Disc1, Zfp637, Rom1, Runx2, Ca3, Casp3, Col4a1, Gnal, Ndufc2, Ssh1, Apex2, Terf2ip, Kiss1, Bmp3, Gpd2, Rab7, Rxfp1, Gnao1, Riox2, Gxylt2, Srebf2, Ppp6r1, Htr2a,
Serinc2, Polr1d, Rell1, Nt5c, Dlgap3, Zfp366, Rufy4, Riok3, Stk26, Ahrr, Acy1, Btbd9, Pnrc1, Itga7, Tax1bp1, Fcer2a, Lpl, Ccdc81, Selplg, Ifnk, Slc35f3, Chst11, Ptpru, Gnb4, Afg1l,
Popdc3, OR7C1, Actr2, Rarb, Utp25, Abtb1, Pdrg1, Ctcf, Slx4, B4galt3, Pde7b, Hace1, Wsb2, C5ORF52, Sema4b, Islr2, Atxn7l3b, Adcy6, Trpm1, Gfra2, Txndc15, Brd7, Tmem11, Prph2, Top2b,
Col24a1, Arfgef1, Rock2, Foxh1, Ephb6, ZNF3, Cops8, Pou2f2, Arid3b, Ppp2cb, Prpf39, Ubxn6, Hs3st2, Nudcd3, Cckbr, Tctn3, Adora2b, Lgals12, Npas4, Epn2, Gas2l3, Dusp3, Trp53inp1, Mmadhc, Syt12,
Pabpn1l, Pkn1, Cwh43, Col19a1, Adora2a, Ap3s1, Dach1, Dnttip2, Hmgcr, Rgs9, Luzp2, Kremen1, Itga5, Stac2, Col23a1, Dkk2, Gbp5, Mbd3, Pou5f2, Chsy3, Pdgfa, St14, B3galt2, Zfp830, Aff3,
Osbp, D130043K22Rik, Gmeb1, Ypel3, Cbr3, Acvr1c, Grm3, Fras1, Atoh8, B3gat2, Cyld, Zc3h14, Zswim6, Drd1, Rasgrp2, Gtf3c1, Chrnd, B3gnt2, Srr, Padi3, Ssbp3, Tnr, Prokr1, Akirin1, Serinc4,
Nanos2, Gpr6, E2f3, Ece1, Ppp1r35, Ndfip2, Rgs20, Satb2, Lsm14b, Fbxl3, Mpdu1, Rnf151, Leng9, Ier3, Chmp1b, Serpina9, Ash1l, Tbrg1, Chmp1a, Tyrobp, Clspn, Tnfrsf8, Kctd11, Wnt10a, Ppid,
Lnx1, Aldh1b1, Ap1g1, Rcan1, Samd4b, Megf8, Fli1, Ilf2, Ankra2, Slc44a2, Cwc22, Lrfn2, Ca12, Pdlim1, Pon3, Asah1, Usp10, Ctnna1, Far1, Olig3, Vps53, Recql4, Mbd2, Nmt1, Lrriq1,
Scn11a, Grpr, Ppp2r2a, Kat2a, Wnt11, Galnt2, Acbd6, Pik3r5, Fam120c, Ager, Polr2k, Coch, Rnf6, Rnf130, Lag3, Adcy5, Sel1l, Akap1, Lrrk2, Cacna1b, Vps72, Strn, Dolpp1, Traf4, Ythdc1,
Cdh13, Ccdc59, C16ORF92, Nfat5, Wdr4, Elk3, Nudt14, Ddx19b, Man2b1, Efna1, Kctd10, Tacr1, Plod2, Psmd7, Ppan, Ric8b, Pir, Rpl21, Ccn2, Ift56, Meaf6, Aga, Gpr88, Cpsf3, Blnk,
Slc25a14, Xkr7, Cdk15, Nagk, Csnk2a1, Pkd1l1, Lingo3, Sh2d5, Shb, Sh3rf2, Hoxc11, Bmp8a, Ankrd13c, Dok5, Rnf138, Drd2, Krt80, Slc35a5, Acap3, Clic5, Rusc2, Mrpl44, Necab2, Ivns1abp, Rab26,
Slc25a44, P4ha3, Dus4l, Ppp1ca, Galnt14, Plk4, Ocrl, Insyn2a, B4galt6, Sema4f, Slitrk5, Arg2, Cdipt, Prkag2, P4ha1, Rasd2, Sptlc3, Opn1sw, KIAA1462, Raly, Tent2, Ndst1, C10ORF90, Cav2, Mindy4,
Amfr, Cask, Vps8, CCL21, Gcnt2, Zfp281, Ints7, Lxn, Alg6, Sdk2, Foxo3, Pex12, Ppfia3, Arhgap25, C12ORF71, Dut, Samd7, Ralbp1, Npepl1, Actl6b, Tmem97, Ddost, Ttc7, Dedd, Gpr21,
Bag2, Prss12, Insig2, Polr3h, Cd4, St3gal1, Zfp697, Runx3, Prkci, Tbc1d8, Pik3r1

Down-regulated or lower (427):
Slc25a34, Depdc7, Mlana, Sell, Mid1, Or51a7, Dlk1, Slc4a2, Ccdc180, Hal, Trmu, Tinagl1, Cdhr2, Trp73, Fgd6, Agbl1, Chpt1, Prss36, Frrs1, Or10c1, Pnpla3, Ppih, Mettl21a, Slc23a3, Fchsd2,
Plce1, Ftcd, Upk1b, Klhl1, Hspb8, Tmem14c, Agtrap, Trim56, Carmil3, Ino80d, Gtpbp10, Glp1r, Fbxo17, Crlf2, Mmp15, Cdc7, Gcsh, Serp1, Vars1, Slc26a5, Kdm2b, Ttc4, Adcyap1, Tmem106c, Gnat1,
Nsun4, Sparc, Cyp26a1, Clrn3, Tmem239, Mfsd6l, Pdik1l, Tpcn2, Prkn, Ddx55, Crygn, Hcrtr1, Pappa2, Map3k10, Tspan6, Nol7, Nr1h3, Msl1, Jam2, Yars1, Prpsap2, Fuz, Cd3g, Slc17a2, Mfsd2a,
Sult6b1, Il13ra1, Slc5a2, Or1j1, Kcnj16, Cyb561d2, Pdk4, Zfp608, Zbtb49, Mapk15, Pou2af3, Slc29a4, Laptm4a, Rassf4, Mageh1, Adgrv1, Ell3, Rft1, Grhpr, Kctd8, Rc3h1, Pcyt1a, Vpreb3, Pah, Dync2h1,
Npr1, Il17rb, Pmp22, Irs2, Pbxip1, Odf4, Rarres2, Pcsk4, Slc16a3, Slc36a4, Pde1c, Smc1a, Cachd1, Glra1, Serpinf1, Tpra1, Tmem41a, Tead1, Mogat1, Nenf, Bicc1, Pafah1b3, Cmtm8, Agtr2, Actr5,
Btd, Gfap, Tmx1, Glrx5, Scarb1, Dennd1b, Lrig1, Slc47a1, Sectm1b, Cabyr, Vamp1, Hemk1, Bend6, C19ORF38, Smoc1, Cdc45, Epo, Csrp2, Sp1, Sil1, Wnt6, Mmp7, Crppa, Clic3, ZNF726,
Aqp9, Pde6b, Trim28, Zcrb1, G6pdx, Arhgef40, Ndor1, Suv39h2, Pou4f1, Slc39a12, Eif1b, C16ORF54, Dpt, Ccdc18, Gjb6, Gmps, Hyls1, Ugt3a1, Slc2a4, Ces4a, Tespa1, Gba1, Plekha8, Hmgcs2, Vsx2,
Lmbr1l, Mxra8, Prr5l, Klk6, Steap2, Antkmt, Amigo2, Fgd1, Hopx, Atp13a4, Nek5, Alox15, Acsm4, Zfp182, Tspan8, Scn7a, Arhgap12, Caprin2, Fam89b, Stx18, Tob2, Plg, Ccdc92, Orai1, Glb1l3,
Snx22, Sntb1, Cdh3, Tmem145, Usp40, Lmx1b, P2rx5, Pank2, Cln6, Prrx2, Lyrm1, Unc13c, Sdc4, Noxo1, Alpk3, Rnf170, Gabra2, Pla2g7, Mthfd1, Mrps11, Casp8, Ston2, Ctif, Hmga1, Creb3l1,
Klhl34, Slc29a1, Tie1, Pla2g12a, Ldlr, Serping1, Cgn, Mrap2, Nrg4, Cubn, Sfrp2, Maged2, Epyc, Arrdc1, Sgcg, Nfyc, Ivd, Apeh, Hck, Tst, Nbeal2, Cldnd2, Mier1, Tube1, Gprin2,
Ahcyl2, Gast, Gjd4, Ano2, Kndc1, Fbxl13, Kcnh2, Izumo3, Hoxc9, C11ORF70, Cbln4, Kat5, Wnt2b, Ildr1, Tmem176a, Parva, C1ORF228, Amy2b, Rpgr, Smpd2, Slc11a2, Cd83, Adpgk, Tbc1d25, Cdhr4,
Tmem225, Slc25a15, Camp, Ccnd3, Foxl1, Odf1, Gpc5, Chtf18, Odf2l, Lhx5, Hhat, Fgf21, P3h2, Serpind1, Ptger1, Cacfd1, Nrf1, Kcne3, Or51s1, Rtel1, Sytl3, Zfp263, Slc22a12, Nhlrc1, Clcc1,
Iqsec1, Zxdc, Mc3r, Ppox, Msto1, Slc34a1, Pigg, Hepacam2, Icmt, Masp2, Hormad1, C5ORF46, Cp, Nlrp3, Idh2, S100a3, Ttc34, C2, Vwa5a, Kcnj8, Mki67, Slc18a2, Pofut2, Slc4a9, Syce2,
Aqp4, Cdh23, Hdc, ZNF566, Shc1, Pcnx3, Fbxl4, Or52b4, Wbp2nl, Sdsl, Mgmt, Slc38a4, Mlf1, Mthfd1l, Zfp467, Wdr31, ZNF205, Tmprss11f, P2rx6, Il15ra, Avil, Spink8, Slc22a5, Itih3, Zfp423,
Adcy7, Avp, Ttc38, Slc13a3, Nr2e3, Pgghg, Cxcl5, Dppa4, C17ORF50, Or51e1, Aldh9a1, Shd, Naga, Maoa, Cd84, Ubl4a, Rnf152, Stat3, Rbp1, Itga2, Ptprcap, Odad1, Ccdc120, Efemp2, C16ORF62,
Atp5pf, Pkd2l1, Kcnh8, Slc43a1, Cldn4, Mtm1, Oasl2, Tifa, Srebf1, Gucy2f, Tex11, Gdf11, Smtn, Prkra, D2hgdh, SERHL2, Get1, Ciao1, Gli1, Lgals3bp, Pcca, Peg10, Igf2, Pigt, Adgre5,
Cyb5d1, Tspan4, Lcp2, Cdk5, Zfp30, Treml2, Kif2c, Il17rc, Ucp2, Cpt1a, N4bp2, Rab37, C1qb, Il27ra, C1ql2, Arhgap6, Rnf115, Nubpl, Mcc, Phf20, Gfral, Plcd1, Or52l1, C21ORF62, Cfd,
Glud1, Muc6
